CISH (Homo sapiens): relations recorded in curated interaction databases

CISH interacts with AMBRA1 (IntAct/BioGRID) [PMID 26186194, 28514442, 33961781]; ATXN1 (IntAct) [PMID 32814053]; BCL2L11 (BioGRID) [PMID 18420585, 19622774]; CARF (IntAct) [PMID 32814053]; CCNC (BioGRID) [PMID 18508766]; CCNE1 (BioGRID) [PMID 18508766]; CSF2RB (HPRD) [PMID 7796808]; CSF3R (BioGRID/HPRD) [PMID 15470047]; CUL2 (BioGRID) [PMID 18420585]; CUL5 (IntAct/BioGRID) [PMID 16961462, 18508766, 26186194, 28514442, 31253590, 33961781]; DNM2 (IntAct) [PMID 32814053]; DYNLL1 (IntAct) [PMID 18420585]; EGFR (IntAct/BioGRID) [PMID 16273093, 24658140, 25402006, 31980649]; ELOB (BioGRID) [PMID 16961462, 31253590, 33961781]; ELOC (BioGRID) [PMID 16961462]; EPOR (IntAct/BioGRID/HPRD) [PMID 7796808, 11781573, 15644415, 16961462, 28038963]; ERBB2 (IntAct/BioGRID) [PMID 16273093]; ETV5 (IntAct/BioGRID) [PMID 21988832]; GHR (BioGRID/HPRD) [PMID 10585430, 12586763, 25505247]; HNF1A (BIND) [PMID 14988562]; HNF4A (BIND) [PMID 14988562]; HSPA6 (IntAct/BioGRID) [PMID 21988832]; IL2RB (BioGRID/HPRD) [PMID 10514520]; IL3RA (BioGRID/HPRD) [PMID 7796808]; IL7R (BioGRID) [PMID 27423467, 27596538].
CISH interacts with JAK1 (BioGRID) [PMID 34989544]; JAK2 (BioGRID) [PMID 34989544]; JAK3 (BioGRID) [PMID 34989544]; KIT (HPRD) [PMID 14707129]; LCK (BioGRID) [PMID 21234523]; MAP3K7CL (IntAct/BioGRID) [PMID 21988832]; MAX (BIND) [PMID 12808131]; MYC (BIND) [PMID 12808131]; MYD88 (BioGRID) [PMID 16961462]; PLCG1 (BioGRID) [PMID 29593227]; PRKCA (HPRD) [PMID 12618484]; PRKCB (HPRD) [PMID 12618484]; PRKCQ (HPRD) [PMID 10727460, 12618484]; PRLR (HPRD) [PMID 11713228, 12761205]; RACK1 (BioGRID) [PMID 18420585]; RNF7 (BioGRID) [PMID 33961781]; SMAD2 (BIND/IntAct/BioGRID/HPRD) [PMID 15231748]; TBC1D10B (BioGRID) [PMID 26186194]; TPP1 (IntAct) [PMID 32814053]; UBC (BioGRID) [PMID 25448846].